Organism: Xenopus laevis
Source: Gene Ontology annotations
Aspect: molecular function
Evidence codes: IEA electronic annotation

Genes annotated directly: enables, IEA (4):
osbpl6.L, osbpl6.S, osbpl3.L, osbpl3.S

Further genes annotated to more specific terms (5):
star.S, stard3.S, cetp.L, stard3.L, star.L

GO term: sterol transfer activity
Removes a sterol from a membrane or a monolayer lipid particle, transports it through the aqueous phase while protected in a hydrophobic pocket, and brings it to an acceptor membrane or lipid particle.
Identifier: GO:0120015
Synonyms: sterol carrier activity
Parent terms: is a lipid transfer activity
Child terms with annotated genes: cholesterol transfer activity (5)
